# nocodazole CTD 00007087

Organism: Homo sapiens
Source: Enrichr library DSigDB
Set type: genes related to a drug: targets, kinase assay hits, perturbation signatures and literature links
Resource: http://tanlab.ucdenver.edu/DSigDB/DSigDBv1.0/

Genes (58):
- PPP2R2A (protein phosphatase 2 regulatory subunit Balpha)
- QRICH1 (glutamine rich 1)
- PARP1 (poly(ADP-ribose) polymerase 1)
- POU5F1 (POU class 5 homeobox 1)
- MYT1 (myelin transcription factor 1)
- BCL2 (BCL2 apoptosis regulator)
- FASLG (Fas ligand)
- AHR (aryl hydrocarbon receptor)
- CDT1 (chromatin licensing and DNA replication factor 1)
- CCAR1 (cell division cycle and apoptosis regulator 1)
- IL6R (interleukin 6 receptor)
- ANAPC2 (anaphase promoting complex subunit 2)
- ATAD5 (ATPase family AAA domain containing 5)
- NR1H4 (nuclear receptor subfamily 1 group H member 4)
- MAPK1 (mitogen-activated protein kinase 1)
- AR (androgen receptor)
- VEGFA (vascular endothelial growth factor A)
- TP53 (tumor protein p53)
- HSPB1 (heat shock protein family B (small) member 1)
- LCMT1 (leucine carboxyl methyltransferase 1)
- MDM2 (MDM2 proto-oncogene)
- CSF2 (colony stimulating factor 2)
- NPM1 (nucleophosmin 1)
- NANOG (Nanog homeobox)
- CYP1A2 (cytochrome P450 family 1 subfamily A member 2)
- ABCC2 (ATP binding cassette subfamily C member 2)
- MDM4 (MDM4 regulator of p53)
- KLK3 (kallikrein related peptidase 3)
- TDP1 (tyrosyl-DNA phosphodiesterase 1)
- ABCC3 (ATP binding cassette subfamily C member 3)
- JUN (Jun proto-oncogene, AP-1 transcription factor subunit)
- CFTR (CF transmembrane conductance regulator)
- CCNB1 (cyclin B1)
- CCL2 (C-C motif chemokine ligand 2)
- BIRC5 (baculoviral IAP repeat containing 5)
- STK33 (serine/threonine kinase 33)
- CREBBP (CREB binding lysine acetyltransferase)
- MAPT (microtubule associated protein tau)
- ABCB1 (ATP binding cassette subfamily B member 1)
- PPARG (peroxisome proliferator activated receptor gamma)
- PAX8 (paired box 8)
- SLC22A2 (solute carrier family 22 member 2)
- CASP3 (caspase 3)
- NR0B1 (nuclear receptor subfamily 0 group B member 1)
- NPC1 (NPC intracellular cholesterol transporter 1)
- TYMP (thymidine phosphorylase)
- ATP7B (ATPase copper transporting beta)
- MAPK9 (mitogen-activated protein kinase 9)
- CXCL8 (C-X-C motif chemokine ligand 8)
- BUB1 (BUB1 mitotic checkpoint serine/threonine kinase)
- MAPK3 (mitogen-activated protein kinase 3)
- EGF (epidermal growth factor)
- CYP1A1 (cytochrome P450 family 1 subfamily A member 1)
- VDR (vitamin D receptor)
- MAPK8 (mitogen-activated protein kinase 8)
- GMNN (geminin DNA replication inhibitor)
- FBXO5 (F-box protein 5)
- NFE2L2 (NFE2 like bZIP transcription factor 2)
